# regulation of stem cell differentiation

Organism: Danio rerio
Source: Gene Ontology annotations
Aspect: biological process
Evidence codes: ISS sequence or structural similarity

Any process that modulates the frequency, rate or extent of stem cell differentiation.

Genes annotated directly (1):
- smyd5 (SMYD family member 5): involved in, ISS

Further genes annotated to more specific terms (24):
pum2 nudt21 wnt16 fgfr2 rnf2 jag1a ddx46 fgfr3 tnfrsf1b irf7 npas4l bloc1s2 pomcb fgfr4 cdca7a rbm24a tph2 mettl3 cygb1 supt5h ythdf2 f11r.1 dld urb2

Identifier: GO:2000736
Parent terms: is a regulation of cell differentiation
Regulates: regulates stem cell differentiation
Child terms with annotated genes: regulation of cardioblast differentiation (1); regulation of hematopoietic stem cell differentiation (19); regulation of neural crest cell differentiation (2); negative regulation of stem cell differentiation (3); positive regulation of stem cell differentiation (8); regulation of mesenchymal stem cell differentiation (1)
